# diethylstilbestrol

Organism: Homo sapiens
Source: DrugCentral

Targets (39):
- ACHE (acetylcholinesterase (Yt blood group)): pIC50 4.593; enzyme
- ADORA1 (adenosine A1 receptor): pKi 5.778; gpcr
- ADORA2A (adenosine A2a receptor): pKi 5.296; gpcr
- ADORA3 (adenosine A3 receptor): pKi 5.904; gpcr
- ADRA1D (adrenoceptor alpha 1D): pKi 5.274; gpcr
- ADRA2A (adrenoceptor alpha 2A): pKi 5.276; gpcr
- ADRA2B (adrenoceptor alpha 2B): pKi 5.272; gpcr
- ADRA2C (adrenoceptor alpha 2C): pKi 5.657; gpcr
- ADRB1 (adrenoceptor beta 1): pKi 4.894; gpcr
- AVPR1A (arginine vasopressin receptor 1A): pKi 4.983; gpcr
- CHRM1 (cholinergic receptor muscarinic 1): pKi 5.437; gpcr
- CHRM3 (cholinergic receptor muscarinic 3): pKi 5.408; gpcr
- CYSLTR1 (cysteinyl leukotriene receptor 1): pKi 5.05; gpcr
- DRD1 (dopamine receptor D1): pKi 5.411; gpcr
- DRD2 (dopamine receptor D2): pKi 5.353; gpcr
- DRD3 (dopamine receptor D3): pKi 5.525; gpcr
- ESR1 (estrogen receptor 1): agonist; mechanism of action; pKi 9.66; nuclear hormone receptor
- ESR2 (estrogen receptor 2): pKi 9.2; nuclear hormone receptor
- ESRRB (estrogen related receptor beta): antagonist; pIC50 5.3; nuclear hormone receptor
- ESRRG (estrogen related receptor gamma): antagonist; pIC50 5.3; nuclear hormone receptor
- FYN (FYN proto-oncogene, Src family tyrosine kinase): pIC50 4.847; kinase
- GALE (UDP-galactose-4-epimerase): pIC50 4.12; enzyme
- HTR2A (5-hydroxytryptamine receptor 2A): pKi 5.864; gpcr
- HTR2B (5-hydroxytryptamine receptor 2B): pKi 5.699; gpcr
- HTR2C (5-hydroxytryptamine receptor 2C): pKi 4.575; gpcr
- HTR6 (5-hydroxytryptamine receptor 6): pKi 5.223; gpcr
- MAPK14 (mitogen-activated protein kinase 14): pIC50 4.483; kinase
- NR1I2 (nuclear receptor subfamily 1 group I member 2): pIC50 4.84; nuclear hormone receptor
- NR3C1 (nuclear receptor subfamily 3 group C member 1): pKi 5.317; nuclear hormone receptor
- OPRD1 (opioid receptor delta 1): pKi 6.019; gpcr
- OPRK1 (opioid receptor kappa 1): pKi 5.739; gpcr
- OPRM1 (opioid receptor mu 1): pKi 5.63; gpcr
- PTGS1 (prostaglandin-endoperoxide synthase 1): pIC50 5.252; enzyme
- SLC28A1 (solute carrier family 28 member 1): pKi 5.316; transporter
- SLC6A2 (solute carrier family 6 member 2): pKi 5.439; transporter
- SLC6A3 (solute carrier family 6 member 3): pKi 6.07; transporter
- SLC6A4 (solute carrier family 6 member 4): pKi 5.178; transporter
- TACR2 (tachykinin receptor 2): pKi 5.497; gpcr
- TBXAS1 (thromboxane A synthase 1): pIC50 5.361; enzyme
